motor neuron axon guidance (GO:0008045)
Drosophila melanogaster, FlyEnrichr library GO Biological Process GeneRIF

Set type: genes linked to the term through PubMed papers that mention both

Genes (23):
RhoGAPp190, dl, trio, Sema1a, Gyc76C, CG42637, cher, NetA, Ten-m, sli, EndoGI, side, pbl, trol, robo1, fra, pll, Rac1, Sidpn, N, PlexA, Rap1, beat-Ia
